# KIAA1841

Organism: Homo sapiens
Source: miEAA, miRTarBase mature

microRNAs (53):
hsa-miR-5696, hsa-miR-18a-3p, hsa-miR-93-5p, hsa-miR-1234-3p, hsa-miR-302d-3p, hsa-miR-373-3p, hsa-miR-526b-3p, hsa-miR-4731-5p, hsa-miR-520e-3p, hsa-miR-372-3p, hsa-miR-150-5p, hsa-miR-192-5p, hsa-miR-519d-3p, hsa-miR-6864-3p, hsa-miR-520g-3p, hsa-miR-324-3p, hsa-miR-3672, hsa-miR-520a-3p, hsa-miR-4729, hsa-miR-619-5p, hsa-miR-302c-3p, hsa-miR-155-5p, hsa-miR-106b-5p, hsa-miR-20a-5p, hsa-miR-520h,
hsa-miR-526b-5p, hsa-miR-664b-3p, hsa-miR-193a-3p, hsa-miR-302b-3p, hsa-miR-106a-5p, hsa-miR-520d-3p, hsa-miR-4786-5p, hsa-miR-17-5p, hsa-miR-5589-5p, hsa-miR-1913, hsa-miR-892b, hsa-miR-186-3p, hsa-miR-302e, hsa-miR-20b-5p, hsa-miR-6778-3p, hsa-miR-520c-3p, hsa-miR-512-3p, hsa-miR-520b-3p, hsa-miR-5089-5p, hsa-miR-579-3p, hsa-miR-193b-3p, hsa-miR-6506-5p, hsa-miR-302a-3p, hsa-miR-5700, hsa-miR-769-5p,
hsa-miR-7107-5p, hsa-miR-455-3p, hsa-miR-4707-3p
